microRNA set: RP11-384D10.1
Species: Homo sapiens
Database: miEAA, NPInter precursor

microRNAs (2):
hsa-mir-107 hsa-mir-32
